Organism: Saccharomyces cerevisiae S288C
Source: Gene Ontology annotations
Aspect: cellular component
Evidence codes: NAS non-traceable author statement

Genes annotated directly (5):
- GEM1 (ERMES complex Ca(2+)-binding regulatory GTPase GEM1): part of, NAS PMID:21945531
- MDM12 (ERMES complex subunit MDM12): part of, NAS PMID:21945531
- MDM34 (ERMES complex subunit MDM34): part of, NAS PMID:21945531
- MMM1 (ERMES complex subunit MMM1): part of, NAS PMID:21945531
- MDM10 (Mdm10p): part of, NAS PMID:21945531

Further genes annotated to more specific terms (16):
- CDC48 (AAA family ATPase CDC48)
- MCO6 (Mco6p)
- MIM1 (Mim1p)
- MIM2 (Mim2p)
- NPL4 (nuclear protein localization protein 4)
- SAM35 (SAM complex subunit SAM35)
- SAM37 (SAM complex subunit SAM37)
- SAM50 (SAM complex subunit SAM50)
- TOM20 (TOM complex receptor protein TOM20)
- TOM22 (Tom22p)
- TOM40 (TOM complex pore protein TOM40)
- TOM5 (Tom5p)
- TOM6 (Tom6p)
- TOM7 (Tom7p)
- TOM70 (protein channel TOM70)
- VMS1 (Vms1p)

GO term: outer mitochondrial membrane protein complex
Any protein complex that is part of the outer mitochondrial membrane.
Identifier: GO:0098799
Parent terms: is a membrane protein complex; is a mitochondrial protein-containing complex; part of mitochondrial outer membrane
Child terms with annotated genes: mitochondrial outer membrane translocase complex (12); ERMES complex (5); Cdc48p-Npl4p-Vms1p AAA ATPase complex (3); MIM complex (2)
